Gene list: tmem18
Species: Homo sapiens
Database: Harmonizome dataset GeneRIF Biological Term Annotations
Description: transmembrane protein 18.  (NCBI Entrez Gene Database, 129787)
Set type: biological term
Association: gene-biological term associations from literature-supported statements describing functions of genes
Measurement: association by literature curation

Genes (12):
SH2B1, SEC16B, FTO, GNPDA2, FAIM2, MAF, TMEM18, MC4R, NEGR1, MTCH2, BDNF, NRXN3
